Transcription factor: ATF5 (activating transcription factor 5)
Species: Homo sapiens
Database: ChEA3 tissue library, prostate
Content: genes co-expressed with the factor in samples of this tissue

Co-expressed genes (300):
HGH1, ATP5PF, DDRGK1, ADCK5, DCAF13, CA5BP1, BRMS1, NME2, MUC7, NRSN2, CCDC124, ZWINT, RAB8A, BORCS8-MEF2B, GFUS, TRBV10-3, GBX2, PRELID1, AKT1S1, TRBVA, CHCHD1, SND1, RRS1, DOHH, FOXA2,
SRGN, H2AX, RAB1B, TBX1, ARAF, PDAP1, EXOSC4, H2BC7, KXD1, GNAZ, CHMP2A, CSTF2T, POM121, MT-ND2, GORASP2, KDELR2, EIF3G, NSF, RPP40, NDUFA11, SNRPD1, NDUFAF3, PBDC1, CENPB, H2BC21,
RTL8A, PSMF1, CDC27P1, TMEM161A, MTERF3, NDUFS8, EPS15L1, PUF60, CCT4, MSL3B, DNAJC11, CKAP4, NAA38, CABLES2, TRBJ1-2, TOP1MT, ZFP91-CNTF, CDC37, DSTNP1, NDUFA13, INHBB, TRBV24-1, FARSA, PROSER1, C18ORF21,
ALG3, GTF2F1, RPS17, HM13, NTSR1, CHERP, SMARCA4, FOSL1, RPS11, PIN4, OXTR, FIZ1, MRPS34, CTD-2557P19.4, RNF10, NDST2, TRBV10-1, EDF1, CPSF1, FAM50A, TFPT, REXO1L2P, SART1, SAR1A, HNRNPM,
UBA1, DDX41, CLCN4, NCAPH, SLC38A12, KRI1, TRBV8-2, NDUFB10, DCTPP1, IER5L, ATP13A1, PPDPF, PFDN1, TRBV5-7, TRBV2, RECQL4, MBL2, NONO, EZH2, POLR1C, BABAM1, CNOT3, ZNF628, PCBD1, SEC24C,
TAF15, CHCHD4, COX16, INTS13, LSM1, NAE1, ZC4H2, POLR2F, NUP62, NSFL1C, TRMT112, NT5DC2, C3P1, MT-ND3, ABHD5, SHARPIN, TONSL, EIF3H, TRBJ1-1, TIMM8A, H2BC12, ATP6V0C, MLST8, ZSCAN22, DDA1,
TNPO2, CYC1, MAGED1, FTSJ3, TIMM44, PCSK1N, CSTF2, ARHGAP39, SRM, IPO4, EIF3CL, ZNF768, NAA10, PPAN, ALAS1, NOP2, ATP5MC1, DECR1, ATP6V1F, GATAD2A, DPF3, RAD18, ELOF1, U2AF2, PRPF31,
BCS1L, RAB7A, STRA13, GADD45GIP1, GPATCH4, ELOC, TOMM70, SRRT, IDH3G, ELAVL1, COMMD5, PRPF19, SLC33A2, SLC25A19, BUB1, PTDSS1, MBOAT7, DUX4L25, IGF2BP2, TSR2, C9orf78, TBC1D25, UBE2L3, NR2F6, SLC25A47,
GNAI2P2, RRP9, APOA5, DAD1, PPP1R16A, AHSA1, MED26, SNAPC2, AC243587.1, HMGN2P5, MRPL38, DRAP1, AFM, CTNNBL1, OTUD6B, STAC2, MRPL12, HSD17B10, RTL8C, RP11-342M3.2, NME1, NPRL3, ICMT, ZNF865, EMC7,
ARMC7, TGFB1, TIMM17B, C19orf53, ICAM3, RBIS, MYD88, SLC9A3P3, KHSRP, MRPL43, GPAA1, CBX1, NOSIP, MRPL10, GPS1, AAR2, TTYH2, MRPS7, PPIF, UPF3B, TMEM69, GCSH, PRKCSH, PFDN6, DUSP29,
MRPS26, NDUFB9, SCFD2, BUD23, CUL2, FKBP1A, GNB2, INTS8, PIERCE1, C11orf24, TRBV12-4, ATIC, POLR2I, ZFTRAF1, SLC26A7, RPS19BP1, PPID, H2BC18, FUT8, GZF1, SLC25A39, SCRT1, RBP4, NUP85, POLR3B,
MRPL34, NDUFB11, PTDSS2, MOCS2, CCDC86, RPL36AL, FBXW9, ACO2, LSG1, DDX56, CDK5, SUN5, CCDC12, MKS1, ECSIT, NHP2, TRAP1, PRR11, DUX4L33, NOL7, ZNF668, FBN2, POM121C, GRINA, FBXL6
